Organism: Candida tropicalis MYA-3404
Source: Gene Ontology annotations
Aspect: cellular component
Evidence codes: IEA electronic annotation

Genes annotated directly (1):
- CTRG_01089: part of, IEA

GO term: transcription factor TFIIF complex
A general transcription initiation factor which in humans consists of a heterodimer of an alpha and a beta subunit. Helps recruit RNA polymerase II to the initiation complex and promotes translation elongation.
Identifier: GO:0005674
Parent terms: is a RNA polymerase II transcription regulator complex; part of RNA polymerase II, holoenzyme
